Set: 19621087-Table1d
Species: Homo sapiens
Database: Harmonizome dataset GeneSigDB Published Gene Signatures
Study: PMID:19621087
Link: http://genesigdb.org/genesigdb/signaturedetail.jsp?signatureId=19621087-Table1d
Set type: PubMedID
Association: gene-PubMedID associations by PubMedID of publication reporting gene signature
Measurement: association by data aggregation

Genes (699):
TSC22D3 ZNF319 LRIG1 NR2E1 AGO1 SPSB4 ASXL3 MBD5 RBMX MEGF10 SGCE PAG1 APP ATRNL1 ARHGEF17 SMARCE1 VOPP1 VAMP4 PCDH19 NRARP TSHZ1 PCDHGA11 INSR TRIO PLXNC1
PAX3 TUT4 IGF1R ZNF316 CACNA1C PHF6 MAGI1 TSPAN3 MEGF6 GRIA3 ADAMTS6 HSD11B2 PDE10A LRRC4B TCF4 FLJ22184 RAB11FIP2 EPHA3 CUEDC1 ONECUT2 PCDHB15 CD24 NSD2 IRX2 NKAIN1
LRP8 LOC728392 SLCO5A1 FLRT2 C3orf70 ELAVL4 MACIR PIK3R3 SORCS1 NEDD9 FARP2 DPYSL5 CLSTN2 PFN2 CCND2 CASK LHX2 CELSR2 ZNF22 NRP1 CPE LY6H TGFBR1 GALNT2 DOCK4
CADM1 SAMD14 OSBPL6 ID4 EIF1AX CHSY1 KATNAL1 BMI1 OSCP1 FGF19 RNF130 GPHN AKT3 NKD1 MTCH1 GNAI2 BICD2 CBLB PARD6G RFX4 KIAA0930 FBN2 PPP2R5E VASH1 CHD6
VANGL2 LYRM2 HDAC2 LRP12 PCDHA1 ULK2 AGAP1 DENND11 ST8SIA2 GAS1 CTIF DYNLL2 SSH2 SENP7 PPM1L LOC389895 DYRK2 SEC63 TMEM132C ZHX2 DCC LRRC49 DACH2 PPM1E CCDC177
YPEL1 ANO1 NBEA RBMS3 FBXO16 GPC1 NAV1 RFX3 HDGFL3 SRGAP1 TMCC1 LRRTM1 USP47 RGS2 PLCL2 ADGRV1 FMN2 APH1B LSAMP PLCH1 BACH2 PLAGL2 MSL1 DMRTA2 CACFD1
MPRIP ELAVL1 TIMP2 LRRN1 EFNB1 MOSPD1 MAGEE1 BPNT2 GPM6B STX2 BBIP1 OLFM1 EPM2AIP1 CTNND2 CDON SMAD3 ATP6V0E2 ARVCF AP1M1 HDAC9 SCG5 COL4A5 FAM219A TBC1D16 POFUT1
CAMK2N2 CILK1 HIP1 CACNA2D2 PHF14 IRX3 RSPO3 S1PR3 MEX3B SLITRK5 FLRT3 PAX6 WNT8B GLRB PHF20L1 TMTC2 JAKMIP2 FZD1 USF3 ADAMTS10 LLGL1 CPD ADCY6 PODXL2 TWIST1
CCDC50 TSPAN7 MRC2 NOVA1 MAML2 CASD1 ERBIN MAU2 ZSCAN21 TMEM132A VASH2 ZNF423 CRABP2 IFT122 NREP UNC5C DTX4 TTC3 POU3F4 FJX1 NTN4 SMARCA2 COL11A1 FZD3 MPDZ
MVB12B EFNA2 GULP1 TOP2B EHBP1 MACROH2A2 ENHO STMN3 SIAH2 SOX6 MIB1 NEO1 SOX9 OLFM2 ASH1L FAM171A2 PHC2 DACH1 ZFTA EFNB2 RXRA DPYSL2 ALCAM CRIM1 GP1BB
CAMK2N1 PHF21B SEPTIN3 FBXL7 BOC MKLN1 SLC5A3 BICC1 NDST1 CNTNAP2 GRIK5 LIMD2 TMCC2 IKBKB EPHA7 CLIC6 MIAT ELOVL4 TXNDC16 CHST11 STX17 POU3F3 SSBP3 PURG KLHL29
C12orf57 SFRP2 EXOC3 FBN1 ZXDA CBLN1 ANTXR2 BRSK2 B3GALT1 CACNA1G PELI1 PAX7 RELN PAPSS1 CCDC82 ADAM10 PHF2 ZNF800 NR2F1 MAPK10 FAT3 ZNF521 WNK2 SPEF1 SLC39A6
FBXL16 EPB41 GAP43 RBMS2 SEPTIN6 USP25 ABCD2 ZNF629 PPP2R3A MARCKS STOX2 PROX1 EVL MANEA FKBP14 MEX3A PCGF3 LAMA1 TTC9 SNCAIP AP3M2 GPAT4 CTXN1 RPRM MGST1
RNF144A QKI CXCR4 SCRN1 LRP4 BCL2 ZBTB39 ZNF608 FAM171A1 PTPRZ1 ZEB1 SIPA1L1 EBF2 ZC3H12C SLC22A23 ZXDB ENY2 GNAQ BBS1 SPAG9 TCF12 PKIA SLC43A1 FRMD4A USP3
MAP2K6 SYT1 HMGA2 NECTIN3 NSMF WLS DZIP3 SLC35F1 PLEKHO1 TRIB2 TOX MEGF9 ADGRA3 TMX4 CNKSR2 SLC1A2 GDF10 ARID1B ZNF334 LRRC8C FABP7 LIX1L DPYSL4 ZNF579 EID1
GPM6A CTNNA2 MMD ZBTB12 CCDC71L SMAD1 UBE2J1 PTH1R GALNT10 SIX5 FEZF2 ZMYND11 MSI1 ZHX1 ST7 RBM15B SNX33 ZFAND3 MEIS2 ZIC1 WDFY3 ITGB8 ASTN1 CDH11 HSPA4L
PTPRD GPSM1 MAGEH1 CELF2 MXD4 JAM3 PHOX2B SNORA40 TMOD2 TMEM108 TOX2 MFHAS1 RHOBTB1 PHIP HNRNPH3 RFXAP SATB1 RASSF2 MAPK8IP1 MN1 ECPAS GPC6 TTC28 NFASC SYNE2
NSG1 NXPE4 DOCK7 CNTN3 UVSSA L3MBTL3 LRP1 ZFP36L1 PXYLP1 RCBTB2 MYLK RNF217 CLCN4 PTBP2 MEIS1 SH3PXD2B CADPS2 SDC1 KCTD1 BCL2L13 WNT5A IRX1 CSRNP3 CCNJL PRKAR2B
SP4 IRX5 DUSP18 ADGRL3 NELL2 OCIAD2 LPIN2 GAB2 ARMCX3 SNRPD3 HMGB3 TRIL FYN ZNF503 TSC22D2 RAP2A PCDHB11 SH2B2 PCDH8 TSC22D1 FBXO7 ROBO2 CHD7 RASA3 DCAF5
HJURP ZNF711 PRICKLE2 CHD3 GPR173 ANKRD44 ZBTB20 ADGRB2 EXTL2 SPPL2A TSPYL4 SOX21 ADAMTS7 MAP3K9 NR4A2 ARL2BP ZFHX4 NEFL FBLN1 IFNAR2 IRS1 PJA1 PLEKHG4 SERF1A AK3
SLC9A6 ZMIZ1 HIPK2 ZFP41 ADAMTS20 MAF SOCS6 KIF1B MARCKSL1 DZIP1 SCUBE3 TSPAN13 MARK1 PRDM16 SOX4 ATAT1 VEZF1 GOLIM4 VMA21 SH3BGRL ZSWIM5 LETMD1 GAL3ST4 H2AZ2 TPBG
RNF157 SLIT2 PAM TOX3 MECP2 PRRX1 APCDD1 GSK3B RTKN SEMA6D TSPAN12 SFMBT1 SCN8A NRCAM ZNF704 GNAS HOMER3 MMP15 SLC16A2 PTPRN2 EIF4E3 DLL1 TCAF1 PLAGL1 UBE2H
ITSN1 BAZ2B HOMER2 DPYSL3 ARK2C SATB2 TRAM1L1 GALNT4 TMEM163 NEGR1 STXBP4 PEA15 UBASH3B ATP11C FNDC4 PLXNA2 EN2 MMP16 EFNA5 CADPS CXADR GPR161 FSTL1 EYA4 ASAP2
ARNT2 RSPO2 SEMA5B HMCN1 DPY19L3 KCNA1 TDRD3 TRIM35 MLLT3 RTN1 NCAN ANK2 FGFBP3 H1-10 RANBP6 GLI3 NR2F2 ABAT C5orf15 PBX3 RHOBTB3 ARL5B NHSL1 NDN MFSD2A
SOX11 NCAM1 MYCL ILDR2 TM9SF3 ACVR2B FAM171B LIX1 DCHS1 VLDLR DAAM1 TCEAL1 OAF REEP1 CLIP3 MAST4 ZCCHC14 DBN1 MYO5A ASPNAT RTN3 IGFBP4 APBA2 SSBP2 INTS6L
SNN PRKCE EFNB3 IL18 PCDH7 GRIP1 SHD ZNF362 PCDH18 OPN3 LRATD1 RPS6KA3 CDH2 ARX VIM CIZ1 WAC CBX4 GDPD1 EDNRB PTPRM NDNF RHPN1 MYH10 AMER2
AP2M1 YAF2 MAP1B TRIOBP SRGAP3 ANGPTL2 RSF1 SELENON CACNG4 SEMA5A SGCB HS3ST3B1 RHOT2 DLGAP4 EPHB2 DCLK1 SYT7 TNFRSF19 EYA1 ZNF24 NPAS3 KIF5C FAM181B FHOD3 FAT4
GALNT16 TRABD2B ASCL1 ZNF618 LONRF2 KCTD12 IGFBP5 MDK SORBS2 OPHN1 TNPO1 ZBTB46 CLIP1 FGF13 DENND5B MAN2A2 RNF122 ITPRIP FOXG1 KIF26B TENM2 CXXC4 FEZ1 HES5
